GO term: ATP hydrolysis activity
Species: Sus scrofa
Database: Gene Ontology annotations
Description: Catalysis of the reaction: ATP + H2O = ADP + H+ phosphate. ATP hydrolysis is used in some reactions as an energy source, for example to catalyze a reaction or drive transport against a concentration gradient.
Identifier: GO:0016887
Synonyms: adenosine 5'-triphosphatase activity; adenosine triphosphatase activity; adenosinetriphosphatase activity; ATP hydrolase activity; ATP phosphohydrolase activity
Parent terms: is a ribonucleoside triphosphate phosphatase activity; part of ATP-dependent activity
Aspect: molecular function
Evidence codes: EXP inferred from experiment; IBA biological aspect of ancestor; IEA electronic annotation; ISS sequence or structural similarity

Genes annotated directly (10):
- VCP (valosin containing protein): enables, IEA; IBA; ISS
- DHX9 (DExH-box helicase 9): enables, IBA; IEA
- HSP90AA1 (heat shock protein 90 alpha family class A member 1): enables, IEA; ISS; IBA
- KIF20B (kinesin family member 20B): enables, IBA; IEA
- CHD3 (chromodomain helicase DNA binding protein 3): enables, IBA; IEA
- ACTA1 (actin alpha 1, skeletal muscle): enables, EXP PMID:24743229
- ENTPD1 (ectonucleoside triphosphate diphosphohydrolase 1): enables, EXP PMID:10866813; IEA
- HSPA5 (heat shock protein family A (Hsp70) member 5): enables, IEA; IBA; ISS
- ABCG5 (ATP binding cassette subfamily G member 5): contributes to, IEA | enables, IEA
- HSP90B1 (heat shock protein 90 beta family member 1): enables, IEA; IBA; ISS

Genes annotated directly: enables, IEA (204):
A0A287AE00, A0A287ARH4, A0A287BJA2, A0A8W4FB86, A0A8W4FFV6, A0A900QS94, A0ABB5UPU3, ABCA1, ABCA12, ABCA13, ABCA14, ABCA16, ABCA2, ABCA3, ABCA4, ABCA5, ABCA6, ABCA7, ABCA8, ABCA9, ABCB1, ABCB10, ABCB11, ABCB5, ABCB6,
ABCB7, ABCB8, ABCB9, ABCC1, ABCC10, ABCC11, ABCC12, ABCC13, ABCC2, ABCC3, ABCC5, ABCC6, ABCC8, ABCC9, ABCD1, ABCD2, ABCD3, ABCD4, ABCE1, ABCF1, ABCF2, ABCF3, ABCG1, ABCG2A, ABCG4,
ABCG8, AFG3L2, AK6, ASCC3, ATAD1, ATAD3A, ATAD5, ATF7IP, ATP10A, ATP10B, ATP10D, ATP11A, ATP11B, ATP11C, ATP12A, ATP13A1, ATP13A2, ATP13A3, ATP13A4, ATP13A5, ATP1A1, ATP1A2, ATP1A3, ATP1A4, ATP2A1,
ATP2A2, ATP2A3, ATP2B2, ATP2B3, ATP2B4, ATP2C1, ATP2C2, ATP4A, ATP6V1A, ATP7A, ATP7B, ATP8A1, ATP8B1, ATP8B2, ATP8B3, ATP8B4, ATP9A, ATP9B, BCS1L, BTAF1, CCT2, CCT4, CCT5, CCT6A, CCT6B,
CCT7, CCT8, CHD1L, CHD8, CHTF18, DDX18, DDX31, DDX3X, DDX54, DDX55, DHX16, DHX34, DHX58, DNA2, DRC11, DRC11L, F1SV16, GET3, HSPA4, HSPA4L, HSPH1, HYOU1, I3LFU3, I3LV60, IFIH1,
IGHMBP2, KIF14, LOC100152536, LOC100153359, LOC100156421, LOC100517850, LOC100518860, LOC100523747, LOC100625134, LOC100738425, LOC102167784, LOC106505329, LOC110255845, LONP1, LONP2, MCM3, MCM7, MLH1, MLH3, MORC2, MORC3, MORC4, MSH2, MYO19, MYO1E,
MYO5A, NAV2, NAV3, ORC1, PIF1, PMS1, PMS2, PSMC1, PSMC2, PSMC3, PSMC4, PSMC5, PSMC6, RAD50, RAD54L2, RECQL, RECQL5, RFC1, RFC2, RFC4, RFC5, RHOBTB3, RHOT1, RIOK1, RTEL1,
SHOC1, SMARCA4, SMARCA5, SMC1A, SMC1B, SMC2, SMC3, SMC4, SMC5, SMC6, SMCHD1, SPG7, TAP1, TAP2, TCP1, TDRD9, TOR1A, TOR1B, TOR2A, TOR3A, TOR4A, TRIP13, TWNK, UPF1, VWA8,
WRN, WRNIP1, XRCC5, XRCC6

Genes annotated directly: enables, IBA (37):
A0A287AYW1, CHD2, CHD5, CHD6, CHD7, F1SBY7, INO80, KIF12, KIF15, KIF16B, KIF17, KIF18A, KIF18B, KIF19, KIF1C, KIF20A, KIF21A, KIF22, KIF23, KIF27, KIF2A, KIF2B, KIF2C, KIF3A, KIF3B,
KIF3C, KIF5B, KIF5C, KIF7, KIF9, KIFC1, KIFC2, LOC100154423, LOC100620521, LOC110259833, MYO9B, SRCAP

Genes annotated directly: enables, IEA; IBA (34):
ATAD2, CARNS1, HSPA14, KATNA1, VPS4B, NVL, CLPX, HSPA6, PEX6, NSF, HSPA1A, KATNAL2, FIGNL2, FIGN, ATAD2B, AFG1L, VPS4A, HSP90AB1, CLPB, AFG2B, OLA1, TRAP1, HSPA8, HSPA1B, AFG2A,
KATNAL1, P34934, PEX1, HSPA1L, FIGNL1, HSPA9, SPAST, MDN1, HSPA13

Genes annotated directly: enables, IEA; ISS (6):
- ATP2B1 (ATPase plasma membrane Ca2+ transporting 1)
- CCT3 (chaperonin containing TCP1 subunit 3)
- CCT6
- CFTR (CF transmembrane conductance regulator)
- RHOT2 (ras homolog family member T2)
- RIGI (RNA sensor RIG-I)

Genes annotated directly: enables, ISS; IEA (4):
- ACTB (actin beta)
- DDX39B (DExD-box helicase 39B)
- DDX4 (DEAD-box helicase 4)
- EIF4A3 (eukaryotic translation initiation factor 4A3)

Shown not to apply (1):
- CLU (clusterin): enables, ISS
